PMC10248560-tcr-12-05-1165.pdf-7-TP53 TP53
Homo sapiens, Enrichr library Rummagene transcription factors

Study: PMC10248560
Set type: gene sets mined from supplementary tables of open-access papers
Resource: https://rummagene.com/

Genes (9):
- LRP1B (LDL receptor related protein 1B)
- NFE2L2 (NFE2 like bZIP transcription factor 2)
- DNAH5 (dynein axonemal heavy chain 5)
- MUC16 (mucin 16, cell surface associated)
- CSMD3 (CUB and Sushi multiple domains 3)
- CSMD1 (CUB and Sushi multiple domains 1)
- TTN (titin)
- SYNE1 (spectrin repeat containing nuclear envelope protein 1)
- SPTA1 (spectrin alpha, erythrocytic 1)
